# ZNF81 (zinc finger protein 81)

Organism: Homo sapiens
Source: ChEA3 tissue library, breast
Content: genes co-expressed with the factor in samples of this tissue

Co-expressed genes (300):
RP13-75G22.1, MARK2P13, RP11-274J7.3, RP11-121C6.4, AC012362.3, TRBV22-1, CLK4, WFDC13, OR7E1P, YWHABP1, RP11-431K24.2, RP11-335E14.1, RP11-260N14.1, IFNNP, RP11-645C24.4, OR10A2, RP11-467J12.2, RP11-435I10.6, SUB1P2, MTCO3P41, AC114755.4, OR4F1P, DNM1P49, ALG1L13P, RP13-34L8.7,
AC009500.2, RP11-451O13.1, RP11-350G8.4, RGP1, TUBB2B, RP11-241I20.1, RP11-347C12.8, OR52P2P, RP11-2L13.1, SNRPGP3, PGA4, PCNAP1, AC138647.1, CSPG4P5, GFY, SIGLEC18P, ST13P5, OR9I2P, LMAN1L, HLA-DPA3, ZNF426, CTC-431G16.3, PPIAP19, RP11-57A19.4, FEN1P1,
DDX18P6, CYP4A26P, OR7E15P, RADIL, CTD-2197M16.1, HMGB3P19, MTATP6P21, RP11-126F18.2, PANX3, RPL26P34, AL022344.2, RP11-810P12.1, GSTM4, PDE6C, RP5-965K10.3, CHCHD4P3, RP11-547L9.1, ZNF256, RP3-384D21.2, RP11-146P2.1, KCNQ2, MTCO3P35, SCP2D1, LL22NC03-84E4.13, CEACAMP11,
IGHVII-26-2, HNRNPCL3, NOS2P1, RYR1, DUX4L7, OR2L3, CUL1P1, RPSAP17, WBP1LP10, NRBF2P4, RPL22P19, ZNF343, USP17L27, USP17L28, USP17L29, USP17L30, RP11-471B18.1, RP11-560L11.1, FOXN3P1, DUSP5P2, RPL21P112, FTLP5, CTD-2007F2.1, AC013442.1, RP11-420A21.1,
CHCHD2P5, RP11-353J17.3, CNOT4P1, CHRND, ZNF557, OTOL1, RP11-19P22.6, RPS6P23, CYP4F24P, OR5D16, RLBP1, MTATP6P22, RP11-666O2.1, ENPP7P13, IGLV3-26, USP17L24, USP17L25, USP17L26, RP11-407N8.4, TRIM50, FAM86B3P, TMEM114, RPL29P30, RP11-378I6.2, OR2N1P,
KRT8P13, FSCB, AP000436.4, CH17-8C20.4, GOLM2P1, TIMM21, OR10AC1, RP11-325P15.1, BSNDP4, ADAM6, RP11-462H3.2, KLF17P2, OR5B19P, IGLV3-13, CST11, MIOXP1, RP11-174F8.1, RP11-822E23.4, RPS2P2, ISCU, RP11-885B4.2, DSTNP2, RPL31P47, RP11-72M10.8, RP11-1114A5.6,
BANF2, PGLYRP4, RP11-736K12.1, RP5-1053E7.3, RP11-643N23.1, TAS2R42, RP11-822E23.5, TPTE2P3, SYNJ1, KIAA0825, AC026369.1, RP11-347J14.4, CH17-333M13.1, KIF2B, DEFB107A, OR7E105P, RP11-697E2.12, MTND5P25, PGA3, TATDN3, HIPK4, TPK1, DUX4L20, DUX4L22, DUX4L23,
DUX4L24, RP11-51L5.4, TRIM34, OR52E6, RP11-1109M24.15, RP11-395M19.1, RPSAP62, TTLL2, KRT18P2, OR4K14, RP11-153M7.1, OR4X2, CYP3A7-CYP3A51P, ZNF407, SLC16A1P1, AP000654.5, TAS2R5, OR11H6, CTD-2206N4.4, RP1-43O17.2, LHX3, IFNL4P1, PRR14L, TLX1, GFRA4,
RP11-16O13.1, RP11-810K23.6, CYP3A51P, KCNS2, PIGZ, LEUTX, FAM90A17, RASSF5, OR4N1P, AC092642.1, RP11-19P22.2, IGHVIII-26-1, MTND6P6, HAUS4P1, GS1-111G14.1, DEFB107B, CSNK1G1, HNRNPA1P17, ZNF454, HS3ST6, GUSBP1, IQUB, MRPS18AP1, WFDC10A, TRBV7-4,
AC079776.4, NPAP1P2, AC005682.6, XRN1, NUBP1, KNL1, BIN1, CLHC1, SFTPB, RP11-267N12.2, OR4A16, ANKRD31, UBTFL1, KCNJ9, ZNF230, CEACAMP10, OR4C12, USF3, FBXO31, SLC2A3P2, SLC2A7, ACTR3P3, ERBIN, RFPL4AP1, DNM1P34,
ZNF570, RP13-580B18.1, ZPR1P1, MLIP, RP11-15J10.8, C1QL2, HTR1D, KRTAP10-7, MARS2, ELOA2, UNCX, SNX13, SRFBP1, IL22, RPL4P1, OR10A7, RP11-164H5.1, FOXN4, RP11-15B24.3, NAALADL1, AC012454.4, RPS4XP10, AC006466.5, VRTN, MTCO3P45,
CEP57L1, PHC3, ZNF718, FKBP6, WDR5B, ARNT2, AC005351.1, LRTM2, CH17-164J11.1, ATAD2B, RPSAP63, ZNF708, ZSCAN29, AC015922.5, ARL2BPP3, TACR3, AC105339.1, CSPG4P4Y, NPAS1, CSPG4P3Y, CD5, REC114, LRBA, VCPIP1, RPL13AP17
